ZNF823 (zinc finger protein 823)
Homo sapiens, ChEA3 tissue library, retina

Content: genes co-expressed with the factor in samples of this tissue

Co-expressed genes (300):
UBA2, ZNF77, ZNF180, ZNF146, VAPA, AC084219.2, SMG8, ZNF565, PDCD5, RBMX2, ZXDB, CRNKL1, LMAN1, ZNF222, CCT8, ZNF443, INTS14, MORF4L2, ESF1, LL22NC03-80A10.6, SNX11, HNRNPL, COPS3, RNF138, HMGXB4,
BTG3, MED31, XRCC6, ZSWIM3, NKRF, NONO, COIL, RSL24D1, HSPA13, SRP54, PDCD7, METTL4, UBE2A, MTCP1, GABPA, ZNF799, CBX1, ZNF260, ZNF607, MIS12, ETFA, MPHOSPH6, PSMA4, HAUS1, ZNF700,
MGME1, SUMO2, VBP1, PHF5A, EIF1AX, RP11-15H20.8, ELAC1, MIS18A, ZNF461, SCML2, ST13, SNRPA1, TOP1, RBBP7, EFL1, FAM199X, DHX40, NOL11, RRN3, ZBTB33, RBBP9, ZNF550, NXT2, RAE1, POLR3F,
MAP2K4, ZNF625-ZNF20, ASB7, NXT1, SNRPB2, GLOD4, SOCS6, C19orf44, NDUFV2P1, TRAPPC2B, NUDT21, ZNF887P, SYCE2, VN1R81P, MORC3, DDX5, ZNF627, KRT10-AS1, VAMP7, DPM1, ZNF227, YWHAE, SUMO1, PSMG2, RBMX,
ZNF20, RAD23B, CBFB, RIOK3, AC006486.9, ZNF112, ARPP19, GPN1, LTN1, RP13-104F24.1, RAB8B, ARMCX1, RNMT, CSE1L, ZNF304, TAF7, UTP18, IER3IP1, TIMM21, AC006449.1, AC006449.2, GTF2A2, EIF3J, ARMCX5, CWC25,
PTGES3, PHF6, DDX3X, XRN2, DKC1, PAIP1, ZNF175, SRSF2, SNRPD3, ZNF57, ATP11C, TMX3, SCML1, ZNF449, UBE2D2, NUP88, UBE2K, PARP16, DDX42, PIERCE2, ZNF324, RBM12, RAB2A, GLO1, IPO7,
C6orf62, CABLES1, TAF9B, MCTS2, UBE2J1, PDCD2L, CTC-471F3.5, PRELID3B, UBE2G1, TRMT6, TCEA1, PFDN4, SS18L1, ARMCX3, MTMR1, RPL17, GOLT1B, CUL4B, ZFP1, CDC42, SRSF1, RAMAC, LRCH2, SPIN2B, GZF1,
COPS2, TVP23C-CDRT4, TCEAL1, ZNF845, RPRD1A, MEX3C, ZNF404, C21orf91, MTPN, RAB28P5, EIF4A1, PSMD12, GCDH, MBTPS2, ERH, EIF4A3, SRI, CRKL, CCDC117, CCDC43, PSMD7, DONSON, YES1, PCNP, UBE2I,
IGLV5-52, PAXBP1, ZNF263, DSN1, POLG2, NIPA2, RBM39, LEO1, PLRG1, SRP9, UBR7, MRPL39, MMGT1, RPL21P3, USP27X, NPIPA7, IFT52, TIMM29, HCCS, SKA2, CEP20, YY1, NUP50, CSTF2, CDKN2AIP,
METTL23, MZT1, NUFIP2, ZNF833P, CDC23, PPP4R1, NANP, TMLHE, ELP5, FAM110A, COPB1, ZNF232, RP11-115N12.1, HEATR6, ZNF45, ATXN10, SRSF6, ZNF749, SPIN4, ERLEC1P1, KIAA0753, UBE2E1, FANCB, ZBTB14, RPS6KB1,
ZWILCH, PBDC1, RP2, SMARCA1, RAB11A, RPL23AP81, MAGOH, SAFB, CIAO2A, RPL7AP10, HPF1, DUT, CH17-258A22.4, DERL2, AZIN1, HNRNPA1P16, FASTKD5, GOLGA5, PRKAR1A, AKAP17A, HSP90AB1, TMSB4XP6, RANP4, TXLNG, SMIM15,
ARMC1, POLE3, ZNF878, C19orf12, CTPS2, TEX30, PAFAH1B1, DCK, METAP2, KPNB1, MMD, RNF145, PET117, MCMBP, VCF1, EIF2S3, RADX, PSMD10, ENOX2, ELP2, CCDC59, VTA1, ZNF211, MTDH, NOP56
